Organism: Rattus norvegicus
Source: Alliance of Genome Resources disease annotations
Evidence codes: IEA electronic annotation

Associated genes (1):
- Chd3 (chromodomain helicase DNA binding protein 3): implicated via orthology, IEA based on CHD3 (Hsa)

Disease: Snijders Blok-Campeau syndrome
An autosomal dominant intellectual developmental disorder characterized by global developmental delay with delayed speech acquisition, impaired intellectual development of variable severity, and hypotonia that has material basis in heterozygous mutation in the CHD3 gene on chromosome 17p13.
Identifier: DOID:0070668
Synonyms: CHD3-RELATED CONDITION; CHD3-RELATED DISORDER; IDDMSF; INTELLECTUAL DEVELOPMENTAL DISORDER WITH MACROCEPHALY, SPEECH DELAY, AND DYSMORPHIC FACIES; SNIBCPS
Parent terms: is a autosomal dominant intellectual developmental disorder; is a Facies; is a Macrocephaly; is a Language Development Disorders
